# developmental and epileptic encephalopathy 19

Organism: Rattus norvegicus
Source: Rat Genome Database disease ontology annotations
Evidence codes: ISO sequence orthology

A developmental and epileptic encephalopathy characterized by onset of seizures in the first year of life and mild to moderate impaired intellectual development that has material basis in heterozygous mutation in the GABRA1 gene on chromosome 5q34.

Genes annotated directly (1):
- Gabra1 (gamma-aminobutyric acid type A receptor subunit alpha 1): ISO from OMIM; ISO from ClinVar PMID:16718694

Identifier: DOID:0080431
Synonyms: DEE19; early infantile epileptic encephalopathy 19; EIEE19
Parent terms: is a early infantile epileptic encephalopathy; is a autosomal dominant disease; is a developmental and epileptic encephalopathy
